# cytosolic ribosome

Organism: Danio rerio
Source: Gene Ontology annotations
Aspect: cellular component
Evidence codes: IBA biological aspect of ancestor; IEA electronic annotation

A ribosome located in the cytosol.

Genes annotated directly (6):
- isg15 (ISG15 ubiquitin like modifier): is active in, IBA
- pelo (pelota mRNA surveillance and ribosome rescue factor): is active in, IBA
- rps21 (ribosomal protein S21): located in, IEA
- rps25 (ribosomal protein S25): located in, IEA
- rps28 (ribosomal protein S28): located in, IEA
- ubc (ubiquitin C): is active in, IBA

Further genes annotated to more specific terms (21):
rps15a, rpl34, rpl36a, rpl10a, rps7, rpl27, rpl35, rpl10, rps3a, rpl13, rps8a, rpl8, rpl36, rpl19, rpl23, faub, rpl24, rplp0, rps4x, rpsa, rpl18a

Identifier: GO:0022626
Parent terms: is a ribosome; part of cytosol
Child terms with annotated genes: cytosolic large ribosomal subunit (14); cytosolic small ribosomal subunit (10)
